Organism: Homo sapiens
Source: DGIdb

Targets (7):
- AHR (aryl hydrocarbon receptor): DTC
- THRB (thyroid hormone receptor beta): DTC
- HSD17B10 (hydroxysteroid 17-beta dehydrogenase 10): DTC
- TP53 (tumor protein p53): DTC
- JUN (Jun proto-oncogene, AP-1 transcription factor subunit): DTC
- NFE2L2 (NFE2 like bZIP transcription factor 2): DTC
- HIF1A (hypoxia inducible factor 1 subunit alpha): DTC

Compound: BENZO[B]FLUORANTHENE
